Organism: Homo sapiens
Source: Harmonizome dataset GeneRIF Biological Term Annotations
Set type: biological term
Association: gene-biological term associations from literature-supported statements describing functions of genes
Measurement: association by literature curation

Genes (8):
- ASCL1 (achaete-scute family bHLH transcription factor 1)
- NKX2-2 (NK2 homeobox 2)
- SLC8A1 (solute carrier family 8 member A1)
- SLC8A2 (solute carrier family 8 member A2)
- SLC8A3 (solute carrier family 8 member A3)
- SOX10 (SRY-box transcription factor 10)
- TF (transferrin)
- VTN (vitronectin)

Gene list: opc
